Organism: Saccharomyces cerevisiae S288C
Source: Gene Ontology annotations
Aspect: biological process
Evidence codes: IBA biological aspect of ancestor; IDA direct assay; IEA electronic annotation; IGI genetic interaction; IMP mutant phenotype

Genes annotated directly (7):
- PIF1 (DNA helicase PIF1): involved in, IMP PMID:30107417
- REV3 (DNA-directed DNA polymerase): involved in, IDA PMID:20388628; IEA
- WSS1 (metalloendopeptidase WSS1): involved in, IDA PMID:24998930; IMP PMID:24998930
- POL30 (proliferating cell nuclear antigen): involved in, IBA
- RPO21 (DNA-directed RNA polymerase II core subunit RPO21): involved in, IMP PMID:22405652
- REV1 (deoxycytidyl transferase): involved in, IDA PMID:20388628; IGI with RAD5 PMID:37594077
- RAD5 (DNA helicase RAD5): involved in, IGI with REV1 PMID:37594077

Further genes annotated to more specific terms (14):
PSY3, DPB4, POL32, DPB2, RAD6, REV7, DPB3, IRC5, RAD30, POL31, OGG1, POL2, RAD18, POL1

GO term: translesion synthesis
The replication of damaged DNA by synthesis across a lesion in the template strand; a specialized DNA polymerase or replication complex inserts a defined nucleotide across from the lesion which allows DNA synthesis to continue beyond the lesion. This process can be mutagenic depending on the damaged nucleotide and the inserted nucleotide.
Identifier: GO:0019985
Synonyms: bypass DNA synthesis
Parent terms: is a DNA damage tolerance; is a DNA synthesis involved in DNA replication
Child terms with annotated genes: error-prone translesion synthesis (14); error-free translesion synthesis (11)
